Set: response to dietary excess
Species: Homo sapiens
Database: Harmonizome dataset GO Biological Process Annotations 2015
Description: The physiological process in which dietary excess is sensed by the central nervous system, resulting in a reduction in food intake and increased energy expenditure. (Gene Ontology, GO_0002021)
Link: http://amigo.geneontology.org/amigo/term/GO:0002021
Set type: biological process

Genes (8):
PCSK1N, LEP, VGF, GDF3, SLC25A25, ACVR1C, SGIP1, APOE
